Compound: PD229239
Species: Homo sapiens
Database: Probes & Drugs

Targets (4):
- ALDH1A1 (aldehyde dehydrogenase 1 family member A1): biochemical pActivity 5.2
- GLA (galactosidase alpha): biochemical pActivity 6.1
- HPGD (15-hydroxyprostaglandin dehydrogenase): biochemical pActivity 4.55
- PTPN11 (protein tyrosine phosphatase non-receptor type 11): biochemical pActivity 5.7
